SOX2 (SRY-box transcription factor 2)
Homo sapiens, DoRothEA

Confidence scale: A (highest, curated) to E (lowest, predicted from motifs or co-expression)

Confidence A, negative mode of regulation (2):
ISL1, RHO

Confidence A, positive mode of regulation (8):
GLI3 CCND1 NANOG GLI2 NTRK3 ABCC6 HHAT DLGAP1
